Curated Gene Ontology annotations of one organism
Evidence codes: ISS sequence or structural similarity

mitochondrial inner membrane (cellular component, GO:0005743)
- MT-CYB (Cytochrome b): located in, ISS

Organism: Microtus abbreviatus
